Organism: Canis lupus familiaris
Source: Gene Ontology annotations
Aspect: molecular function
Evidence codes: IBA biological aspect of ancestor; IEA electronic annotation

Genes annotated directly (1):
- FN3K (fructosamine 3 kinase): enables, IBA; IEA

GO term: protein-fructosamine 3-kinase activity
Catalysis of the reaction: ATP + a [protein]-N6-D-fructosyl-L-lysine = ADP + H+ + a [protein]-N6-(3-O-phospho-D-fructosyl)-L-lysine.
Identifier: GO:0102194
Parent terms: is a kinase activity; is a catalytic activity, acting on a protein
